# Macula densa cell, Kidney

Organism: Mus musculus
Source: CellMarker 2.0
Tissue: Kidney
Condition: normal

Marker genes (3):
- Oxtr (oxytocin receptor): experiment (PMID 30826016)
- Nos1 (nitric oxide synthase 1, neuronal): experiment (PMID 30826016)
- Ptgs2 (prostaglandin-endoperoxide synthase 2): experiment (PMID 30826016)

Papers: Representation and relative abundance of cell-type selective markers in whole-kidney RNA-Seq data. Kidney international 2019 (PMID 30826016)
